Relations of Homo sapiens OR6B1 in curated interaction databases, through Pathway Commons

OR6B1 interacts with BRAF (BioGRID) [PMID 33961781]; CRX (IntAct/BioGRID) [PMID 32296183]; INCA1 (IntAct/BioGRID) [PMID 32296183]; KIAA1549 (BioGRID) [PMID 33961781]; MEOX2 (BioGRID) [PMID 32296183]; RNF181 (BioGRID) [PMID 33961781]; TEPSIN (IntAct/BioGRID) [PMID 32296183].